# osteogenesis imperfecta type 13

Organism: Mus musculus
Source: Alliance of Genome Resources disease annotations
Evidence codes: IEA electronic annotation

An osteogenesis imperfecta that has material basis in mutation in the BMP1 gene on chromosome 8p21.

Associated genes (1):
- Bmp1 (bone morphogenetic protein 1): implicated via orthology, IEA based on BMP1 (Hsa), bmp1a (Dre)

Identifier: DOID:0110342
Synonyms: BMP1-related condition; OI13; OI, type XIII; osteogenesis imperfecta type XIII
Parent terms: is a autosomal recessive disease; is a osteogenesis imperfecta
